Organism: Drosophila melanogaster
Source: Gene Ontology annotations
Aspect: biological process
Evidence codes: IMP mutant phenotype

Genes annotated directly (1):
- Rif1 (Rap1 interacting factor 1): involved in, IMP PMID:30277458

GO term: replication fork arrest involved in DNA replication termination
A replication fork arrest process that contributes to the termination of DNA replication.
Identifier: GO:0071807
Parent terms: is a replication fork arrest; part of DNA replication termination
